Organism: Candida parapsilosis CDC317
Source: Gene Ontology annotations
Aspect: biological process
Evidence codes: IEA electronic annotation

Genes annotated directly (1):
- MEC1 (protein kinase): acts upstream of or within, IEA

GO term: protein localization to chromosome, telomeric region
Any process in which a protein is transported to, or maintained at, the telomeric region of a chromosome.
Identifier: GO:0070198
Synonyms: protein localisation to chromosome, telomeric region; protein localization to telomere
Parent terms: is a protein localization to chromosome
